Relations of Homo sapiens RNF111 in MSigDB transcription factor motif sets, through Pathway Commons

RNF111 has its expression controlled by FOXO4; GFI1; HNF1A; MAZ; NRF1; REPIN1; SPI1; TCF12; TFCP2.